Liver_Sakai08_81genes
Homo sapiens, GeneSigDB

Table 1. Biological processes for genes up-regulated in HCC-infiltrating mononuclear inflammatory cells * T represents tumor-infiltrating mononuclear inflammatory cells. † NT represents non–tumor-infiltrating mononuclear inflammatory cells. ‡ Cellular components predominantly expressed cellular components among 26 immune regulatory cells (T  Th cells; M  macrophage).

Tissue: Liver
Study organism: Human
Platform: Custom cDNA Array
Source paper: PMID 19074895, Table11

Genes (80):
- ARIH1 (ariadne RBR E3 ubiquitin protein ligase 1)
- CCNC (cyclin C)
- CCNG2 (cyclin G2)
- CCT4 (chaperonin containing TCP1 subunit 4)
- CCT8 (chaperonin containing TCP1 subunit 8)
- CD163 (CD163 molecule)
- CD1D (CD1d molecule)
- CD63 (CD63 molecule)
- CD86 (CD86 molecule)
- CDC27 (cell division cycle 27)
- CDC42 (cell division cycle 42)
- CDC73 (cell division cycle 73)
- CDK7 (cyclin dependent kinase 7)
- CDKL1 (cyclin dependent kinase like 1)
- CDKN3 (cyclin dependent kinase inhibitor 3)
- CLEC4M (C-type lectin domain family 4 member M)
- COPS5 (COP9 signalosome subunit 5)
- CPSF6 (cleavage and polyadenylation specific factor 6)
- CSTF2 (cleavage stimulation factor subunit 2)
- DCT (dopachrome tautomerase)
- DDX20 (DEAD-box helicase 20)
- DNAJA1 (DnaJ heat shock protein family (Hsp40) member A1)
- EPB41 (erythrocyte membrane protein band 4.1)
- ERO1A (endoplasmic reticulum oxidoreductase 1 alpha)
- FCGR1A (Fc gamma receptor Ia)
- FKBP3 (FKBP prolyl isomerase 3)
- GEMIN4 (gem nuclear organelle associated protein 4)
- GLRX2 (glutaredoxin 2)
- GTF2H3 (general transcription factor IIH subunit 3)
- GTF2I (general transcription factor IIi)
- H1-6 (H1.6 linker histone, cluster member)
- HNRNPA2B1 (heterogeneous nuclear ribonucleoprotein A2/B1)
- HSPA5 (heat shock protein family A (Hsp70) member 5)
- IFI30 (IFI30 lysosomal thiol reductase)
- IFI6 (interferon alpha inducible protein 6)
- KAT2A (lysine acetyltransferase 2A)
- KDR (kinase insert domain receptor)
- LSM6 (LSM6 homolog, U6 small nuclear RNA and mRNA degradation associated)
- MACF1 (microtubule actin crosslinking factor 1)
- MED7 (mediator complex subunit 7)
- MGST2 (microsomal glutathione S-transferase 2)
- NCOA4 (nuclear receptor coactivator 4)
- NCOR1 (nuclear receptor corepressor 1)
- NEK1 (NIMA related kinase 1)
- NUP107 (nucleoporin 107)
- PCNA (proliferating cell nuclear antigen)
- PPIA (peptidylprolyl isomerase A)
- PPIB (peptidylprolyl isomerase B)
- PPIC (peptidylprolyl isomerase C)
- PPP2R2C (protein phosphatase 2 regulatory subunit Bgamma)
- PPP6C (protein phosphatase 6 catalytic subunit)
- PRDX1 (peroxiredoxin 1)
- PRDX2 (peroxiredoxin 2)
- PRDX3 (peroxiredoxin 3)
- PRDX6 (peroxiredoxin 6)
- PRKAR1A (protein kinase cAMP-dependent type I regulatory subunit alpha)
- PRP4K (pre-mRNA processing factor kinase PRP4K)
- PSMA5 (proteasome 20S subunit alpha 5)
- PSMB5 (proteasome 20S subunit beta 5)
- PTGES3 (prostaglandin E synthase 3)
- RAD51C (RAD51 paralog C)
- RAN (RAN, member RAS oncogene family)
- RBM8A (RNA binding motif protein 8A)
- SCAND1 (SCAN domain containing 1)
- SEC63 (SEC63 protein translocation regulator)
- SNRPB2 (small nuclear ribonucleoprotein polypeptide B2)
- SNRPF (small nuclear ribonucleoprotein polypeptide F)
- SRSF1 (serine and arginine rich splicing factor 1)
- STX5 (syntaxin 5)
- SUB1 (SUB1 regulator of transcription)
- TAF6L (TATA-box binding protein associated factor 6 like)
- TAF9 (TATA-box binding protein associated factor 9)
- TBP (TATA-box binding protein)
- TBPL1 (TATA-box binding protein like 1)
- TOP2A (DNA topoisomerase II alpha)
- TXN (thioredoxin)
- UBE2E3 (ubiquitin conjugating enzyme E2 E3)
- UBE2R2 (ubiquitin conjugating enzyme E2 R2)
- WRN (WRN RecQ like helicase)
- XPO1 (exportin 1)
